Organism: Rattus norvegicus
Source: Gene Ontology annotations
Aspect: cellular component
Evidence codes: IEA electronic annotation; ISO sequence orthology

Genes annotated directly (1):
- Msh4 (mutS homolog 4): located in, IEA; ISO

Further genes annotated to more specific terms (1):
Mlh1

GO term: recombination nodule
An electron dense structure that is associated with meiotic chromosomes.
Identifier: GO:0005713
Parent terms: is a cellular anatomical structure; part of condensed nuclear chromosome
Child terms with annotated genes: late recombination nodule (1)
